GO term: labyrinthine layer blood vessel development
Species: Bos taurus
Database: Gene Ontology annotations
Description: The process whose specific outcome is the progression of a blood vessel of the labyrinthine layer of the placenta over time, from its formation to the mature structure. The embryonic vessels grow through the layer to come in close contact with the maternal blood supply.
Identifier: GO:0060716
Parent terms: is a embryonic organ development; is a placenta blood vessel development; part of labyrinthine layer development
Aspect: biological process
Evidence codes: IEA electronic annotation

Genes annotated directly (2):
- HES1 (hes family bHLH transcription factor 1): involved in, IEA
- TMED2 (transmembrane p24 trafficking protein 2): involved in, IEA
